Organism: Danio rerio
Source: ZFIN single-gene phenotypes, by affected structure or process
Aspect: zebrafish anatomy

Genes whose perturbation gives this phenotype (2):
- npc2.1 (NPC intracellular cholesterol transporter 2, tandem duplicate 1): (vacuolated) npc2.1<waw302/waw302> (TL) ZDB-PUB-210515-9
- spaw (southpaw): (axon misrouted) zf15Tg + MO2-spaw ZDB-PUB-070711-5

Phenotype: fasciculus retroflexus
Paired fasciculus that connects the habenula to the interpeduncular nucleus.  In zebrafish the fascicles seem to gather under the raphe nucleus and don't extend to the medulla.
Identifier: ZFA:0000353
Synonyms: fasciculus retroflexi; habenulo-interpeduncular tract; habenulointerpeduncular tract; tractus habenulo-interpeduncularis
Parent terms: is a diencephalic white matter
